Organism: Homo sapiens
Source: Enrichr library HMDB Metabolites
Set type: enzymes and proteins linked to a metabolite
Resource: http://www.hmdb.ca/downloads

Genes (24):
ANPEP, CARS1, CARS2, CBS, CDO-1, CDO1, CSAD, CTH, DKFZP686F1612, GCLC, GCLM, GGCT, GOT1, GOT2, GSS, LAP3, MGMT, NFS1, PCYOX1, PPCS, QPCT, RP11-163G10.1, SLC3A2, SLC7A8

Gene list: L-Cysteine (HMDB00574)
